Organism: Xenopus tropicalis
Source: Gene Ontology annotations
Aspect: molecular function
Evidence codes: IBA biological aspect of ancestor; IEA electronic annotation; ISS sequence or structural similarity

Genes annotated directly (4):
- gba3 (glucosidase, beta, acid 3 (gene/pseudogene)): enables, IEA
- gba2 (glucosidase, beta (bile acid) 2): enables, IEA
- lctl (lactase like): enables, IEA
- galc: enables, IEA; ISS; IBA

GO term: galactosylceramidase activity
Catalysis of the reaction: D-galactosyl-N-acylsphingosine + H2O = D-galactose + N-acylsphingosine.
Identifier: GO:0004336
Parent terms: is a glycosylceramidase activity
